PFOCR Pathways 2023
Organism: Homo sapiens
Source: Enrichr
Each entry lists genes read from a pathway figure of a published paper.

PMC3285553 F4: SFRP4, GSK3B, APC, FZD8, FZD7, DKK3
PMC3285584 F9: SMAD2, FGF8, SHH, FOXG1, NKX2-1, NODAL, GLI3
PMC3286890 F1: EGF, APC, MMP2, NANOG, WNT2, EGFR
PMC2886346 F10: EGF, MAP3K1, NF1, ARAF, EGFR
PMC3287012 F1: ADAM17, CDC37, HGF, PTEN, ADAM10, TGFBR1, LPA, CD44
PMC3287363 F7: IRS1, TSC2, ELK1, MTOR, IGF1R, FOXO1
PMC3287489 F2: PCNA, CDK7, CDK2, MCM4, BUB3, CDC20, MDM2, SKP2
PMC3288605 F2: PLTP, CETP, ABCA1, LPL, LCAT
PMC3289531 F2: ATIC, TG, IRS1, LPL, FAS, MTOR, CS, C3
PMC6206039 F7: CASP9, TRADD, BAX, CASP3, FADD, TNF, TRAF2, MTOR
PMC3290617 F1: TLR2, INSR, IRS1, IRS2, TRAF6, IRAK1, IRAK4, SOD2
PMC3291637 F1: NFS1, FES, NUBPL, GLRX5, BOLA3, NFU1, ISCU
PMC3291637 F2: ABCB7, NFU1, NUBP1, ISCU, NDOR1, CIAO3, CIAO1, NUBP2
PMC3291787 F1b: AR, BTC, EGF, NRG1, TGFA, NRG2, HBEGF, HRG
PMC6741141 F5: CPO, ALAD, GAPDH-PS15, COX15, PGD, GAPDH, PDC
PMC7066582 F3: FZD2, RARB, GATA6, RARA, STRA6, MUC4, EGFR
PMC3292309 F3: MYD88, STAT1, TRADD, TRAF2, IL18
PMC3292751 F3: OPA1, MFN2, VDAC1, MFN1, PARL
PMC3292920 F1: VIT, CBS, BHMT, MTHFR, MTR
PMC3293036 F1: GSK3B, APC, RHEB, LRP6, LRP5, TSC2, TSC1, MTOR
PMC3293632 F1: RB1, STAT1, STAT3, AKT2, EGFR
PMC3293935 F4: CASP9, DDIT4, FAS, PERP, CASP3, PTEN, PHLDA3, BID
PMC3295081 F1: SON, MYD88, IRF1, JAK1, TLR4, JAK2
PMC3091595 F2: ENDOG, TRADD, BAX, FADD, BID
PMC3296207 F1: BIK, DIABLO, BAD, XIAP, FAS, FADD, BMF
PMC3296744 F11: JAK3, PIAS1, TYK2, PIAS3, JAK1, JAK2
PMC6813369 F2: CD4, SIRPA, EIF2AK3, CD47, CALR
PMC3297025 F1: MYD88, IRAK2, TRAF6, IRAK1, IRAK4
PMC3297025 F2: MYD88, IL10, IRAK1, IRAK4, EPS8
PMC3298638 F2: BCL9, SMO, MAML1, LRP6, LRP5
PMC3299554 F1: BAD, PTEN, PDK1, MTOR, MDM2
PMC6530474 F10: SMAD2, ACTA2, SMAD4, SNAI2, FN1, TWIST1, TGFBR1, TGFBR2
PMC3302314 F2: IRF3, TRADD, NLRP3, FADD, TRAF3, IRF7, TANK
PMC3302843 F10: COL1A1, ARSB, HMOX1, PLAU, HIF1A
PMC3303474 F3: SREBF1, TF, SP1, ABCA1, GPAM, TRF
PMC3303581 F1: SMAD3, SMAD2, ACE, RHEB, IGF1, MTOR
PMC3306610 F1: RELA, REL, NFKB1, RELB, NFKB2
PMC3307959 F5: APP, KIF26A, SMO, GDNF, KIF4A, GRB2, GFRA1, CIT
PMC3308137 F2: CARD10, LIN28B, CDC27, MYC, PTEN, SPRY2, SPRY1, KRAS
PMC3141878 F1: MYD88, TIRAP, IRAK4, TAB2, CD14, TLR4
